RAGE/AGER and S100 Proteins in Cardiovascular Injury
Homo sapiens, Enrichr library Elsevier Pathway Collection

Set type: genes taking part in a curated pathway
Resource: http://www.transgene.ru/disease-pathways/

Genes (30):
CCL2, KRAS, TLR4, MAPK1, PDPK1, S100A8, EDN1, JUN, SERPINE1, NOX1, MAP2K2, MYD88, AKT1, IL6, VCAM1, NOX4, RAF1, PLAU, S100A9, NFKBIA, ICAM1, TIRAP, IRAK1, MAP3K7, S100A12,
AGER, MAP2K1, HRAS, IRAK4, TRAF6
